Organism: Homo sapiens
Source: Harmonizome dataset DisGeNET Gene-Disease Associations
Set type: disease
Association: gene-disease associations curated from genetic association studies
Measurement: genetic association by data aggregation from genome-wide association and other genetic association studies

Genes (12):
- MAPK1 (mitogen-activated protein kinase 1)
- IL1B (interleukin 1 beta)
- TNF (tumor necrosis factor)
- FOS (Fos proto-oncogene, AP-1 transcription factor subunit)
- AIF1 (allograft inflammatory factor 1)
- MAPK8 (mitogen-activated protein kinase 8)
- GFAP (glial fibrillary acidic protein)
- GRIN1 (glutamate ionotropic receptor NMDA type subunit 1)
- MAPK9 (mitogen-activated protein kinase 9)
- PRKCG (protein kinase C gamma)
- MAPK3 (mitogen-activated protein kinase 3)
- CALCA (calcitonin related polypeptide alpha)

Gene set: Trigeminal Neuralgia, Idiopathic
Link: https://www.disgenet.org/browser/0/1/0/C0393786
